Organism: Macaca mulatta
Source: Gene Ontology annotations
Aspect: molecular function
Evidence codes: IBA biological aspect of ancestor; IEA electronic annotation; ISS sequence or structural similarity

Genes annotated directly (4):
- ADRA2A (adrenoceptor alpha 2A): enables, IEA
- ADRB2 (adrenoceptor beta 2): enables, IBA; IEA
- ADRB3 (adrenoceptor beta 3): contributes to, IEA; ISS
- DRD4 (dopamine receptor D4): enables, IEA

GO term: norepinephrine binding
Binding to norepinephrine, (3,4-dihydroxyphenyl-2-aminoethanol), a hormone secreted by the adrenal medulla and a neurotransmitter in the sympathetic peripheral nervous system and in some tracts of the CNS. It is also the biosynthetic precursor of epinephrine.
Identifier: GO:0051380
Synonyms: noradrenaline binding
Parent terms: is a cation binding; is a catecholamine binding
